Compound: PD007441
Species: Homo sapiens
Database: Probes & Drugs

Targets (5):
- ACK2: biochemical pActivity 6.11
- CSNK2A1 (casein kinase 2 alpha 1): biochemical pActivity 6.11
- CSNK2A2 (casein kinase 2 alpha 2): biochemical pActivity 6.11
- CSNK2A3 (casein kinase 2 alpha 3): biochemical pActivity 6.11
- CSNK2B (casein kinase 2 beta): biochemical pActivity 6.11
